microRNA set: positive regulation of ubiquitin-dependent protein catabolic process
Species: Homo sapiens
Database: miEAA, miRPathDB GO Biological process mature

microRNAs (12):
hsa-miR-425-5p, hsa-miR-155-5p, hsa-miR-100-5p, hsa-miR-21-5p, hsa-miR-4272, hsa-miR-144-3p, hsa-miR-1180-3p, hsa-miR-29a-3p, hsa-miR-183-5p, hsa-miR-15a-5p, hsa-miR-153-3p, hsa-miR-126-3p
